Disease: uterine corpus sarcoma
Species: Homo sapiens
Database: Alliance of Genome Resources disease annotations
Description: An uterine corpus cancer that is located in the muscles of the uterus or located in other tissues that support the uterus.
Identifier: DOID:5165
Synonyms: sarcoma of corpus uteri; sarcoma of uterus; uterine sarcoma
Parent terms: is a sarcoma; is a uterine corpus cancer
Evidence codes: IDA direct assay

Associated genes (1):
- TES (testin LIM domain protein): implicated, IDA PMID:15701871
